renal filtration
Bos taurus, Gene Ontology annotations

A renal system process in which fluid circulating through the body is filtered through a barrier system.

Identifier: GO:0097205
Parent terms: is a renal system process
Child terms with annotated genes: glomerular filtration (7)
Aspect: biological process
Evidence codes: ISS sequence or structural similarity

Genes annotated directly (1):
- PPP3CA (protein phosphatase 3 catalytic subunit alpha): involved in, ISS

Further genes annotated to more specific terms (7):
- CD34 (CD34 molecule)
- EDN1 (endothelin 1)
- EDNRA (endothelin receptor type A)
- KIRREL1 (kirre like nephrin family adhesion molecule 1)
- MCAM (melanoma cell adhesion molecule)
- SULF2 (sulfatase 2)
- TBC1D8B (TBC1 domain family member 8B)
